# cataract 30

Organism: Mus musculus
Source: Rat Genome Database disease ontology annotations
Evidence codes: IAGP association of genotype and phenotype; ISO sequence orthology

A cataract that has material basis in heterozygous mutation in the VIM gene on chromosome 10p13.

Genes annotated directly (1):
- Vim (vimentin): IAGP from MouseDO; ISO from CTD; ISO from OMIM; 1 more

Identifier: DOID:0110248
Synonyms: CATARACT 30, MULTIPLE TYPES; Cataract 30, pulverulent; cataract Coppock-like; Cataract, Nuclear Diffuse Nonprogressive; CTRCT30; Dusty cataract
Parent terms: is a autosomal dominant disease; is a cataract
